Organism: Saccharomyces cerevisiae
Source: YeastEnrichr library InterPro Domains 2019
Set type: genes whose proteins contain a domain or belong to a family

Genes (17):
- UBP13 (ubiquitin-specific protease UBP13)
- UBP1 (ubiquitin-specific protease UBP1)
- SAD1 (mRNA splicing protein SAD1)
- UBP3 (mRNA-binding ubiquitin-specific protease UBP3)
- UBP2 (ubiquitin-specific protease UBP2)
- UBP11 (ubiquitin-specific protease UBP11)
- UBP10 (ubiquitin-specific protease UBP10)
- UBP8 (ubiquitin-specific protease UBP8)
- UBP15 (ubiquitin-specific protease UBP15)
- UBP6 (ubiquitin-specific protease UBP6)
- DOA4 (ubiquitin-specific protease DOA4)
- UBP7 (ubiquitin-specific protease UBP7)
- UBP14 (ubiquitin-specific protease UBP14)
- UBP12 (putative ubiquitin-specific protease UBP12)
- UBP5 (putative ubiquitin-specific protease UBP5)
- UBP16 (putative ubiquitin-specific protease UBP16)
- UBP9 (putative ubiquitin-specific protease UBP9)

Set: Peptidase C19, ubiquitin carboxyl-terminal hydrolase
